Organism: Danio rerio
Source: Alliance of Genome Resources disease annotations
Evidence codes: IEA electronic annotation

Associated genes (2):
- arf1 (ARF GTPase 1): implicated via orthology, IEA based on ARF1 (Hsa)
- arf2b (ARF GTPase 2b): implicated via orthology, IEA based on ARF1 (Hsa)

Disease: periventricular nodular heterotopia 8
A periventricular nodular heterotopia characterized by abnormal neuronal migration during brain development, resulting in delayed psychomotor development that has material basis in heterozygous mutation in the ARF1 gene on chromosome 1q42.
Identifier: DOID:0061245
Synonyms: ARF1-RELATED +A174:D174CONDITION; ARF1-RELATED DISORDER; PVNH8
Parent terms: is a periventricular nodular heterotopia; is a autosomal recessive disease
